# Aganglionosis, Colonic

Organism: Homo sapiens
Source: DisGeNET, all sources
Class: Congenital Abnormality

Score 0.3 or more (15):
EDNRB, EDN3, RET, BMI1, ECE1, GDNF, NRG1, CAVIN2, UTP25, AFAP1-AS1, MIR128-1, MIR195, MIR206, MIR218-1, LCT-AS1

Score below 0.1, mostly text-mined (21):
- F2R (coagulation factor II thrombin receptor)
- NRTN (neurturin)
- PPARG (peroxisome proliferator activated receptor gamma)
- CX3CL1 (C-X3-C motif chemokine ligand 1)
- TERC (telomerase RNA component)
- CALB2 (calbindin 2)
- FH (fumarate hydratase)
- KITLG (KIT ligand)
- MT1A (metallothionein 1A)
- NTRK1 (neurotrophic receptor tyrosine kinase 1)
- NTRK3 (neurotrophic receptor tyrosine kinase 3)
- PAX3 (paired box 3)
- SNRNP70 (small nuclear ribonucleoprotein U1 subunit 70)
- SOX10 (SRY-box transcription factor 10)
- TCOF1 (treacle ribosome biogenesis factor 1)
- TP53 (tumor protein p53)
- XPO1 (exportin 1)
- PHOX2B (paired like homeobox 2B)
- VAMP5 (vesicle associated membrane protein 5)
- BCOR (BCL6 corepressor)
- TSGA13 (testis specific 13)

UMLS: C0085758
